Drug targets in DrugBank (Homo sapiens), drug, status and target genes

AEE-788 (status not stated): FGFR3, FGFR2
Brivanib alaninate (status not stated): FGFR3
DEBIO-1347 (status not stated): FGFR3, FGFR2, FGFR1
Futibatinib (approved): FGFR3, FGFR2, FGFR1, FGFR4
Infigratinib (approved): FGFR3, FGFR2, FGFR1, FGFR4
KIN-3248 (status not stated): FGFR3, FGFR2
Pemigatinib (approved): FGFR3, FGFR2, FGFR1, FGFR4
Selpercatinib (approved): FGFR3, FGFR2, RET, FLT1, FLT4, FGFR1
Trapidil (experimental): FGFR3, PDGFRB, PDE4A
Fisogatinib (status not stated): FGFR4
H3B-6527 (status not stated): FGFR4
Roblitinib (status not stated): FGFR4
Alteplase (approved): FGG, FGA, PLG, SERPINE1
Adenosine monotungstate (experimental): FHIT
Ado-P-Ch2-P-Ps-Ado (experimental): FHIT
(21S)-1AZA-4,4-DIMETHYL-6,19-DIOXA-2,3,7,20-TETRAOXOBICYCLO[19.4.0] PENTACOSANE (experimental): FKBP1A
(3R)-4-(p-toluenesulfonyl)-1,4-thiazane-3-carboxylicacid-L-phenylalanine ethyl ester (experimental): FKBP1A
(3r)-4-(P-Toluenesulfonyl)-1,4-Thiazane-3-Carboxylicacid-L-Leucine (experimental): FKBP1A
4-hydroxybutan-2-one (experimental): FKBP1A
FKB-001 (experimental): FKBP1A
GPI-1485 (status not stated): FKBP1A
Gpi-1046 (experimental): FKBP1A
L-709,587 (experimental): FKBP1A
Methyl Methylsulfinylmethyl Sulfide (experimental): FKBP1A
Pimecrolimus (approved): FKBP1A, PPP3CA, MTOR
Rimiducid (status not stated): FKBP1A, MTOR
Tacrolimus (approved): FKBP1A, PPP3CA
{3-[3-(3,4-Dimethoxy-Phenyl)-1-(1-{1-[2-(3,4,5-Trimethoxy-Phenyl)-Butyryl]-Piperidin-2yl}-Vinyloxy)-Propyl]-Phenoxy}-Acetic Acid (experimental): FKBP1A
Simufilam (status not stated): FLNA
Denibulin (status not stated): FLT1, FLT4, VEGFA
4SC-203 (status not stated): FLT3
AKN-028 (status not stated): FLT3
BMS-690514 (status not stated): FLT3, KDR, ERBB2, EGFR
Brigatinib (approved): FLT3, MET, INSR, IGF1R, ABL1, ERBB4, ALK, ERBB2, EGFR
Denfivontinib (status not stated): FLT3, MERTK
FF-10101-01 (status not stated): FLT3
FN-1501 (status not stated): FLT3, CDK6, CDK4, CDK2
Famitinib (status not stated): FLT3, KDR, PDGFRB, FLT1, FLT4, KIT, PDGFRA
Fedratinib (approved): FLT3, JAK2, JAK1
Gilteritinib (approved): FLT3, HTR1A, ALK, AXL
